positive regulation of glomerular mesangial cell proliferation (GO:0072126)
Homo sapiens, miEAA, GO Annotations indirect mature

microRNAs (149):
- hsa-miR-1537-3p
- hsa-miR-548j-3p
- hsa-miR-6809-3p
- hsa-miR-6758-5p
- hsa-miR-6859-5p
- hsa-miR-3179
- hsa-miR-6880-5p
- hsa-miR-7156-3p
- hsa-miR-215-5p
- hsa-miR-4640-5p
- hsa-miR-98-5p
- hsa-let-7b-5p
- hsa-miR-548at-3p
- hsa-miR-5680
- hsa-miR-4695-3p
- hsa-miR-335-3p
- hsa-miR-4726-3p
- hsa-miR-6764-5p
- hsa-miR-106b-5p
- hsa-miR-495-3p
- hsa-miR-6722-3p
- hsa-miR-6833-3p
- hsa-miR-6807-5p
- hsa-miR-331-5p
- hsa-miR-4436a
- hsa-miR-519b-3p
- hsa-miR-4418
- hsa-miR-519c-3p
- hsa-miR-509-5p
- hsa-miR-1292-3p
- hsa-miR-6739-5p
- hsa-miR-6821-3p
- hsa-miR-7847-3p
- hsa-miR-3689d
- hsa-miR-4678
- hsa-miR-4753-3p
- hsa-miR-1915-3p
- hsa-miR-202-3p
- hsa-miR-510-3p
- hsa-miR-3122
- hsa-miR-548ah-3p
- hsa-miR-3916
- hsa-miR-5582-3p
- hsa-miR-4330
- hsa-miR-23a-3p
- hsa-miR-570-3p
- hsa-miR-1909-3p
- hsa-miR-146b-3p
- hsa-miR-488-3p
- hsa-miR-6730-5p
- hsa-miR-6509-5p
- hsa-miR-17-5p
- hsa-miR-6831-5p
- hsa-miR-509-3-5p
- hsa-miR-126-5p
- hsa-miR-519e-5p
- hsa-miR-1307-3p
- hsa-miR-5688
- hsa-miR-451a
- hsa-miR-6856-5p
- hsa-miR-6079
- hsa-let-7c-3p
- hsa-miR-192-5p
- hsa-miR-4716-3p
- hsa-miR-363-5p
- hsa-miR-219a-1-3p
- hsa-miR-653-5p
- hsa-miR-6840-3p
- hsa-miR-3125
- hsa-miR-625-5p
- hsa-miR-106a-5p
- hsa-miR-6790-3p
- hsa-miR-5695
- hsa-miR-6747-3p
- hsa-miR-143-3p
- hsa-miR-4458
- hsa-miR-6088
- hsa-miR-6851-5p
- hsa-miR-1184
- hsa-miR-1277-3p
- hsa-miR-184
- hsa-miR-3927-3p
- hsa-miR-526b-3p
- hsa-miR-548x-3p
- hsa-miR-5000-3p
- hsa-miR-4726-5p
- hsa-miR-125b-5p
- hsa-miR-5196-5p
- hsa-miR-548aj-3p
- hsa-miR-1304-3p
- hsa-miR-3153
- hsa-miR-34b-3p
- hsa-let-7i-5p
- hsa-miR-26b-5p
- hsa-miR-4793-5p
- hsa-miR-4770
- hsa-miR-4795-3p
- hsa-miR-519a-3p
- hsa-miR-548ay-3p
- hsa-miR-515-5p
- hsa-miR-630
- hsa-miR-20b-5p
- hsa-miR-6745
- hsa-let-7e-5p
- hsa-miR-548aq-3p
- hsa-miR-4500
- hsa-miR-4529-5p
- hsa-miR-5197-5p
- hsa-miR-93-5p
- hsa-miR-2052
- hsa-miR-4533
- hsa-let-7d-5p
- hsa-miR-124-3p
- hsa-let-7f-5p
- hsa-miR-6794-5p
- hsa-let-7g-5p
- hsa-miR-4451
- hsa-miR-4284
- hsa-miR-6504-3p
- hsa-miR-7151-3p
- hsa-let-7c-5p
- hsa-miR-4638-5p
- hsa-miR-34a-5p
- hsa-miR-3619-3p
- hsa-miR-519d-3p
- hsa-miR-6727-3p
- hsa-miR-20a-5p
- hsa-miR-5681a
- hsa-miR-4738-3p
- hsa-miR-6832-5p
- hsa-miR-4768-5p
- hsa-miR-6741-3p
- hsa-miR-548ae-3p
- hsa-miR-6836-5p
- hsa-miR-519d-5p
- hsa-miR-6890-3p
- hsa-miR-4438
- hsa-miR-6895-5p
- hsa-miR-4722-3p
- hsa-miR-4747-5p
- hsa-miR-6132
- hsa-miR-3202
- hsa-miR-29b-3p
- hsa-miR-6733-5p
- hsa-miR-548am-3p
- hsa-miR-619-5p
- hsa-let-7a-5p
- hsa-miR-221-5p
- hsa-miR-34c-5p
